Organism: Mus musculus
Source: Rat Genome Database disease ontology annotations
Evidence codes: IAGP association of genotype and phenotype; ISO sequence orthology

Genes annotated directly (2):
- Manf (mesencephalic astrocyte-derived neurotrophic factor): ISO from ClinVar PMID:25741868
- Snrpb (small nuclear ribonucleoprotein B): IAGP from MouseDO; ISO from CTD; ISO from OMIM; 2 more

Disease: cerebrocostomandibular syndrome
A syndrome characterized by severe micrognathia, posterior rib and palate defects, and often intellectual disability that has material basis in heterozygous mutation in SNRPB on 20p13.
Identifier: DOID:0111248
Synonyms: CCMS; CCM syndrome; cerebrocostomandibular-like syndrome; cerebro-costo-mandibular syndrome; rib gap defects with micrognathia; SNRPB-RELATED CONDITION
Parent terms: is a autosomal dominant disease; is a intellectual disability; is a syndrome; is a Micrognathism
